Organism: Xenopus laevis
Source: Alliance of Genome Resources disease annotations
Evidence codes: IEA electronic annotation

Associated genes (2):
- pld3.L (phospholipase D family member 3 L homeolog): implicated via orthology, IEA based on PLD3 (Hsa)
- pld3.S (phospholipase D family member 3 S homeolog): implicated via orthology, IEA based on PLD3 (Hsa)

Disease: spinocerebellar ataxia 46
An autosomal dominant cerebellar ataxia that has material basis in heterozygous mutation in the PLD3 gene on chromosome 19q13.
Identifier: DOID:0080288
Synonyms: autosomal dominant spinocerebellar ataxia 46 with sensory axonal neuropathy; PLD3-related condition; SCA46
Parent terms: is a autosomal dominant cerebellar ataxia
